midbrain hindbrain boundary (part 2 of 2)
Danio rerio, Alliance of Genome Resources curated wild-type expression

The boundary between the mesencephalon and the rhombencephalon.

Identifier: ZFA:0000042
Synonyms: isthmus; mhb; midbrain-hindbrain boundary
Parent terms: is a anatomical entity; is a anatomical line; part of brain
Child terms with annotated genes: midbrain hindbrain boundary constriction (1)
Aspect: zebrafish anatomy

Genes expressed here, continued:
- lmo7a: (Hatching:Long-pec, RNA in situ) PMID:19035355; (Pharyngula:Prim-5, RNA in situ) PMID:19035355
- idh1: (Hatching:Long-pec, RNA in situ) PMID:25778530; (Pharyngula:Prim-25, RNA in situ) PMID:25778530
- flrt3: (Segmentation:26+ somites, RNA in situ); (Segmentation:20-25 somites, RNA in situ); 6 more
- ctslb: (Hatching:Long-pec, RNA-seq) PMID:41650465
- sesn1: (Segmentation:26+ somites, RNA in situ); (Segmentation:20-25 somites, RNA in situ); 1 more
- prmt8b: (Hatching:Long-pec, RNA in situ) PMID:23554853; (Hatching:Pec-fin, RNA in situ) PMID:23554853; 1 more
- sh2b1: (Larval:Days 7-13, RNA in situ) PMID:40915553
- ptk7a: (Pharyngula:Prim-5, RNA in situ) PMID:25151948
- plxnb2b (plexin b2b): (Larval:Day 4, RNA in situ) PMID:20737504; (Larval:Protruding-mouth, RNA in situ) PMID:20737504; 1 more
- panx1a: (Pharyngula:Prim-5, RNA in situ) PMID:23201120
- gli2a: (Pharyngula:Prim-5, RNA in situ) PMID:15614761
- dpysl4: (Pharyngula:Prim-5, RNA in situ) PMID:15922676
- ascl1a: (Segmentation:14-19 somites, RNA in situ) PMID:9007241; (Segmentation:14-19 somites, RNA in situ) PMID:7813774; 1 more
- epdr1: (Pharyngula:Prim-5, RNA in situ) PMID:27725766
- calm1a: (Segmentation:20-25 somites, RNA in situ) PMID:28148652; (Segmentation:20-25 somites, RNA in situ); 4 more
- sox9a: (Pharyngula:Prim-5, RNA in situ) PMID:15689370; (Pharyngula:Prim-5, RNA in situ) PMID:21264220
- smc3: (Hatching:Long-pec, RNA in situ) PMID:19723591; (Larval:Protruding-mouth, RNA in situ) PMID:19723591
- nfil3: (Hatching:Long-pec, RNA in situ) PMID:20854132
- med12: (Pharyngula:Prim-5, RNA in situ) PMID:16344459
- shhb (sonic hedgehog signaling molecule b): (Pharyngula:Prim-5, RNA in situ) PMID:36127363
- exd1: (Segmentation:14-19 somites, RNA in situ)
- manf: (Hatching:Long-pec, RNA in situ) PMID:22898306; (Larval:Protruding-mouth, RNA in situ) PMID:22898306; 1 more
- myt1a: (Hatching:Long-pec, RNA in situ) PMID:27358179
- foxo3a: (Hatching:Long-pec, RNA in situ) PMID:20674670
- id:ibd5116: (Pharyngula:Prim-5, RNA in situ)
- rfx2: (Segmentation:14-19 somites, RNA in situ)
- chst13: (Pharyngula:Prim-25, RNA in situ) PMID:25793894; (Pharyngula:Prim-5, RNA in situ) PMID:25793894
- prom1a: (Hatching:Long-pec, RNA in situ) PMID:20503380
- ywhah: (Hatching:Long-pec, RNA in situ) PMID:17127101
- pax3a: (Pharyngula:Prim-15, RNA in situ) PMID:25131448
- pgk1: (Pharyngula:Prim-5, RNA in situ) PMID:32338604; (Segmentation:20-25 somites, RNA in situ) PMID:32338604
- rab8b: (Larval:Protruding-mouth, RNA in situ) PMID:24035388; (Hatching:Long-pec, RNA in situ) PMID:24035388
- hspa8: (Pharyngula:Prim-5, RNA in situ) PMID:17530925
- kdrl: (Hatching:Long-pec, RNA in situ) PMID:34400136; (Pharyngula:Prim-5, RNA in situ) PMID:10603341
- hif1ab: (Pharyngula:Prim-5, RNA in situ) PMID:25347788; (Pharyngula:Prim-25, RNA in situ) PMID:25347788
- ebf3a: (Hatching:Long-pec, RNA in situ) PMID:21061380; (Pharyngula:Prim-15, RNA in situ) PMID:21061380; 2 more
- eif4e2: (Pharyngula:Prim-5, RNA in situ) PMID:30902983
- nf2b: (Pharyngula:Prim-5, RNA in situ) PMID:39415595
- mllt3: (Pharyngula:Prim-15, RNA in situ) PMID:35429189; (Hatching:Long-pec, RNA in situ) PMID:35429189; 1 more
- celsr1a: (Pharyngula:Prim-15, RNA in situ) PMID:35213071; (Segmentation:26+ somites, RNA in situ) PMID:35213071; 1 more
- polr1c: (Pharyngula:Prim-5, RNA in situ) PMID:27448281
- efna2a: (Pharyngula:Prim-15, RNA in situ) PMID:20809932; (Pharyngula:High-pec, RNA in situ); 2 more
- pdlim3a: (Pharyngula:Prim-15, RNA in situ) PMID:17045553; (Pharyngula:Prim-5, RNA in situ) PMID:17045553
- cad: (Larval:Protruding-mouth, RNA in situ) PMID:33800130
- eif3ha: (Hatching:Long-pec, RNA in situ) PMID:20503360; (Larval:Protruding-mouth, RNA in situ) PMID:20503360
- id:ibd2009: (Pharyngula:Prim-5, RNA in situ)
- ube2e2: (Pharyngula:Prim-5, RNA in situ); (Segmentation:26+ somites, RNA in situ); 1 more
- nap1l1 (nucleosome assembly protein 1-like 1): (Segmentation:26+ somites, RNA in situ); (Segmentation:20-25 somites, RNA in situ); 1 more
- pdlim3b: (Pharyngula:Prim-5, RNA in situ) PMID:17045553; (Pharyngula:Prim-15, RNA in situ) PMID:17045553
- ube2ib: (Larval:Day 4, RNA in situ) PMID:17035631
- ids: (Pharyngula:Prim-5, RNA in situ) PMID:19761845
- tln1: (Pharyngula:Prim-15, RNA in situ) PMID:32576859; (Pharyngula:High-pec, RNA in situ) PMID:32576859; 3 more
- sall1a: (Segmentation:26+ somites, RNA in situ) PMID:12590351; (Segmentation:14-19 somites, RNA in situ)
- prickle2b: (Pharyngula:Prim-15, RNA in situ); (Pharyngula:Prim-25, RNA in situ); 3 more
- pald1a: (Segmentation:14-19 somites, RNA in situ); (Pharyngula:Prim-5, RNA in situ); 4 more
- ezh2: (Larval:Day 4, RNA in situ) PMID:28887218; (Larval:Protruding-mouth, RNA in situ) PMID:28887218; 7 more
- pdlim1: (Pharyngula:Prim-15, RNA in situ) PMID:17045553; (Hatching:Long-pec, RNA in situ) PMID:17045553
- homeza: (Segmentation:20-25 somites, RNA in situ); (Pharyngula:Prim-15, RNA in situ); 3 more
- scrt1a: (Larval:Protruding-mouth, RNA in situ) PMID:21448584
- seta: (Pharyngula:Prim-5, RNA in situ) PMID:27754889; (Hatching:Long-pec, RNA in situ) PMID:27754889; 1 more
- celsr3: (Segmentation:26+ somites, RNA in situ) PMID:35213071; (Pharyngula:Prim-15, RNA in situ) PMID:35213071; 1 more
- icn: (Hatching:Long-pec, RNA-seq) PMID:41650465
- gbx2 (gastrulation brain homeobox 2): (Hatching:Long-pec, RNA in situ) PMID:29289755; (Hatching:Long-pec, RNA in situ); 10 more
- irx3b: (Segmentation:14-19 somites, RNA in situ) PMID:16217788
- polr1d: (Pharyngula:Prim-5, RNA in situ) PMID:27448281
- exosc2: (Pharyngula:Prim-5, RNA in situ) PMID:17024299
- znf219: (Larval:Day 4, RNA in situ) PMID:24155663; (Larval:Protruding-mouth, RNA in situ) PMID:24155663; 1 more
- pwp2h: (Hatching:Long-pec, RNA in situ) PMID:21954116
- lef1: (Segmentation:14-19 somites, RNA in situ) PMID:17050627; (Segmentation:20-25 somites, RNA in situ) PMID:17050627; 6 more
- hmga2: (Pharyngula:Prim-15, RNA in situ); (Hatching:Long-pec, RNA in situ); 2 more
- col14a1a (collagen, type XIV, alpha 1a): (Segmentation:26+ somites, RNA in situ); (Pharyngula:Prim-5, RNA in situ); 4 more
- en1b (engrailed homeobox 1b): (Pharyngula:Prim-25, RNA in situ); (Segmentation:26+ somites, RNA in situ) PMID:24183937; 10 more
- irx1a: (Pharyngula:Prim-5, RNA in situ) PMID:21061380; (Pharyngula:Prim-15, RNA in situ) PMID:21061380
- lmx1ba: (Pharyngula:Prim-5, RNA in situ) PMID:19500562; (Pharyngula:Prim-5, RNA in situ) PMID:22265871; 3 more
- zic2b: (Segmentation:14-19 somites, RNA in situ) PMID:23937294
- p2rx7 (purinergic receptor P2X, ligand-gated ion channel, 7): (Pharyngula:Prim-15, RNA in situ) PMID:17868657
- tenm4: (Larval:Protruding-mouth, RNA in situ) PMID:30914911; (Larval:Day 5, RNA in situ) PMID:30914911; 2 more
- vcam1b: (Segmentation:20-25 somites, RNA in situ); (Segmentation:26+ somites, RNA in situ); 3 more
- slc1a4: (Larval:Protruding-mouth, RNA in situ) PMID:33800130
- sb:cb793: (Segmentation:14-19 somites, RNA in situ)
- mcm5: (Larval:Protruding-mouth, RNA in situ) PMID:16721065; (Hatching:Long-pec, RNA in situ) PMID:16721065
- akt1: (Pharyngula:Prim-5, RNA in situ) PMID:23342113
- smc1a: (Pharyngula:Prim-5, RNA in situ) PMID:26206533
- csrnp1b: (Pharyngula:Prim-5, RNA in situ) PMID:19544579
- rab27a: (Pharyngula:Prim-5, RNA in situ) PMID:26420894
- pds5b: (Hatching:Long-pec, RNA in situ) PMID:19723591; (Larval:Protruding-mouth, RNA in situ) PMID:19723591
- grm6a: (Larval:Day 5, RNA in situ) PMID:22523578
- cln3: (Hatching:Long-pec, RNA in situ) PMID:27327661
- kcnj10a: (Hatching:Long-pec, RNA in situ) PMID:23471908
- sb:cb338: (Pharyngula:Prim-5, RNA in situ); (Segmentation:20-25 somites, RNA in situ); 1 more
- syn2b: (Pharyngula:Prim-15, RNA in situ) PMID:24218366
- cacnb4a: (Pharyngula:Prim-15, RNA in situ) PMID:18682574
- lpar1: (Pharyngula:Prim-5, RNA in situ) PMID:18606866
- dnmt3bb.1: (Segmentation:14-19 somites, RNA in situ) PMID:24509247
- zgc:112052: (Pharyngula:Prim-5, RNA in situ) PMID:33425903
- gper1: (Pharyngula:Prim-25, RNA in situ) PMID:23583372
- fstl1b: (Segmentation:14-19 somites, RNA in situ)
- rars1: (Larval:Protruding-mouth, RNA in situ) PMID:34872004; (Hatching:Long-pec, RNA in situ) PMID:34872004
- lonp1: (Larval:Protruding-mouth, RNA in situ) PMID:33800130
- rbbp4: (Larval:Protruding-mouth, RNA in situ) PMID:29985950
- rap1b: (Pharyngula:Prim-5, RNA in situ); (Segmentation:26+ somites, RNA in situ); 2 more
- sh2b2: (Pharyngula:Prim-5, RNA in situ) PMID:40915553; (Larval:Days 7-13, RNA in situ) PMID:40915553; 1 more
- st8sia3: (Segmentation:14-19 somites, RNA in situ) PMID:18265011; (Segmentation:20-25 somites, RNA in situ) PMID:18265011; 1 more
- hes3: (Adult, RNA in situ) PMID:21452233
- nanos1: (Segmentation:14-19 somites, RNA in situ)
- zic1: (Segmentation:14-19 somites, RNA in situ) PMID:23937294
- mynn: (Hatching:Long-pec, RNA in situ) PMID:35712083; (Larval:Protruding-mouth, RNA in situ) PMID:35712083
- prps1a: (Pharyngula:Prim-25, RNA in situ) PMID:27425195
- nherf1a: (Pharyngula:Prim-25, RNA in situ); (Pharyngula:Prim-15, RNA in situ)
- hivep2a: (Larval:Day 5, RNA in situ)
- dcc: (Pharyngula:Prim-5, RNA in situ) PMID:11677060; (Pharyngula:Prim-15, RNA in situ) PMID:11677060
- aspm: (Hatching:Long-pec, RNA in situ) PMID:21620798
- sulf1: (Pharyngula:Prim-5, RNA in situ) PMID:23583585; (Pharyngula:Prim-5, RNA in situ) PMID:20981828; 1 more
- rock2a: (Hatching:Long-pec, RNA in situ) PMID:12062050
- atp5f1a: (Hatching:Long-pec, RNA in situ) PMID:22465854
- helt: (Pharyngula:Prim-15, immunohistochemistry) PMID:21452233; (Pharyngula:Prim-5, RNA in situ) PMID:21452233; 2 more
- prmt1: (Hatching:Long-pec, RNA in situ) PMID:21214862
- adnpa: (Pharyngula:Prim-25, RNA in situ) PMID:32533114; (Hatching:Long-pec, RNA in situ) PMID:32533114; 3 more
- sema3e: (Larval:Protruding-mouth, RNA in situ) PMID:19422817; (Pharyngula:Prim-25, RNA in situ) PMID:31464029
- vgll4b: (Pharyngula:Prim-25, RNA in situ) PMID:29454044
- tp53 (tumor protein p53): (Larval:Protruding-mouth, RNA in situ) PMID:19631206
- fgfbp1b: (Pharyngula:Prim-5, RNA in situ) PMID:29551495
- capns1b: (Pharyngula:Prim-5, RNA in situ) PMID:18265014
- vegfaa: (Pharyngula:Prim-5, RNA in situ) PMID:16617120; (Pharyngula:Prim-5, RNA in situ) PMID:29037991
- flrt1b: (Pharyngula:Prim-5, RNA in situ); (Pharyngula:Prim-5, RNA in situ) PMID:19765300; 6 more
- myo10 (myosin X): (Segmentation:14-19 somites, RNA in situ) PMID:18078791
- scrt2: (Larval:Protruding-mouth, RNA in situ) PMID:21448584
- nrip1b (nuclear receptor interacting protein 1b): (Pharyngula:Prim-5, RNA in situ); (Segmentation:20-25 somites, RNA in situ); 1 more
- wls: (Segmentation:26+ somites, RNA in situ) PMID:26116173; (Segmentation:14-19 somites, RNA in situ) PMID:20652957; 4 more
- qdprb.1: (Pharyngula:Prim-5, RNA in situ) PMID:30995231; (Hatching:Long-pec, RNA in situ) PMID:30995231
- chac1: (Hatching:Long-pec, RNA in situ) PMID:31189567; (Pharyngula:Prim-5, RNA in situ) PMID:31189567; 1 more
- rassf8b: (Segmentation:14-19 somites, RNA in situ)
- hhip: (Pharyngula:High-pec, RNA in situ) PMID:16121254
- rfc2: (Hatching:Long-pec, RNA in situ) PMID:39368701
- dact3b: (Pharyngula:Prim-25, RNA in situ) PMID:25266145
- nkx2.2b: (Segmentation:14-19 somites, RNA in situ) PMID:15582776
- appb: (Pharyngula:Prim-25, RNA in situ) PMID:18284334
- en2b (engrailed homeobox 2b): (Pharyngula:Prim-25, RNA in situ); (Segmentation:20-25 somites, RNA in situ) PMID:19301393; 16 more
- nr4a1: (Larval:Protruding-mouth, RNA in situ) PMID:18822380
- ahctf1: (Hatching:Long-pec, RNA in situ) PMID:19073184
- rgs3a: (Pharyngula:Prim-5, RNA in situ); (Pharyngula:Prim-5, RNA in situ) PMID:20628572
- wars1: (Larval:Day 4, RNA in situ) PMID:34872004; (Hatching:Long-pec, RNA in situ) PMID:34872004; 1 more
- wnt3a: (Segmentation:14-19 somites, RNA in situ) PMID:15147762; (Segmentation:14-19 somites, RNA in situ) PMID:15944182; 1 more
- terf2 (telomeric repeat binding factor 2): (Segmentation:20-25 somites, RNA in situ) PMID:28437249
- prss1: (Hatching:Long-pec, RNA in situ) PMID:17531198
- chpf2: (Pharyngula:Prim-25, RNA in situ) PMID:23703795
- alcama: (Pharyngula:Prim-25, RNA in situ) PMID:19107846
- mir27a (microRNA 27a): (Pharyngula:Prim-15, RNA in situ) PMID:28625871; (Pharyngula:Prim-5, RNA in situ) PMID:28625871
- igfbp2a (insulin like growth factor binding protein 2a): (Hatching:Long-pec, RNA in situ) PMID:15550380
- nav2b (neuron navigator 2b): (Pharyngula:Prim-25, RNA in situ); (Pharyngula:Prim-15, RNA in situ); 6 more
- mcama: (Pharyngula:Prim-15, RNA in situ); (Segmentation:26+ somites, RNA in situ); 3 more
- smc2: (Larval:Protruding-mouth, RNA in situ) PMID:34572426; (Larval:Day 4, RNA in situ) PMID:34572426; 1 more
- necab2: (Larval:Day 4, RNA in situ) PMID:35909444; (Hatching:Long-pec, RNA in situ) PMID:35909444
- sdc2: (Pharyngula:Prim-5, RNA in situ) PMID:23434743
- six3a: (Pharyngula:Prim-5, RNA in situ) PMID:19544579
- tmem237a: (Larval:Protruding-mouth, RNA in situ) PMID:22152675; (Hatching:Long-pec, RNA in situ) PMID:22152675
- pcgf6: (Hatching:Long-pec, RNA in situ) PMID:29985950
- slmapb: (Larval:Day 5, RNA in situ)
- limk1a: (Pharyngula:Prim-15, RNA in situ) PMID:17300993
- sars1: (Larval:Day 4, RNA in situ) PMID:34872004; (Hatching:Long-pec, RNA in situ) PMID:34872004; 1 more
- macc1: (Pharyngula:Prim-5, RNA in situ) PMID:23559552
- plxnb2a.1: (Larval:Protruding-mouth, RNA in situ) PMID:20737504; (Hatching:Long-pec, RNA in situ) PMID:20737504
- fgfr3: (Pharyngula:Prim-15, RNA in situ); (Segmentation:14-19 somites, RNA in situ); 5 more
- sb:cb322: (Pharyngula:Prim-25, RNA in situ); (Segmentation:26+ somites, RNA in situ); 3 more
- adnpb: (Hatching:Long-pec, RNA in situ) PMID:32533114; (Pharyngula:Prim-5, RNA in situ) PMID:32533114
- spry4: (Pharyngula:Prim-5, RNA in situ); (Pharyngula:Prim-5, RNA in situ) PMID:29648648; 12 more
- sdc4: (Pharyngula:Prim-5, RNA in situ) PMID:23434743
- casz1: (Pharyngula:Prim-5, RNA in situ); (Segmentation:20-25 somites, RNA in situ); 1 more
- siae: (Segmentation:26+ somites, RNA in situ) PMID:28922741
- cacnb4b: (Pharyngula:Prim-15, RNA in situ) PMID:18682574
- flot1b: (Segmentation:26+ somites, RNA in situ); (Pharyngula:Prim-5, RNA in situ) PMID:15690489; 2 more
- gars1: (Hatching:Long-pec, RNA in situ) PMID:34872004; (Larval:Protruding-mouth, RNA in situ) PMID:34872004; 1 more
- nr4a2b: (Pharyngula:Prim-15, RNA in situ) PMID:18822380
- spry2: (Pharyngula:Prim-5, RNA in situ) PMID:19500562
- etv4: (Segmentation:26+ somites, RNA in situ) PMID:9671318; (Segmentation:26+ somites, RNA in situ); 15 more
- myhz1.1: (Segmentation:14-19 somites, RNA in situ) PMID:18078791
- gabra4: (Larval:Day 5, RNA in situ) PMID:39215931
- setb: (Pharyngula:Prim-5, RNA in situ) PMID:27754889; (Hatching:Long-pec, RNA in situ) PMID:27754889; 1 more
- mn1b: (Segmentation:14-19 somites, RNA in situ)
- wdr36: (Pharyngula:Prim-5, RNA in situ) PMID:18469340
- fgfr2: (Segmentation:14-19 somites, RNA in situ)
- ap1g1: (Hatching:Long-pec, RNA in situ) PMID:28372831; (Pharyngula:Prim-5, RNA in situ) PMID:28372831
- gclm: (Larval:Protruding-mouth, RNA in situ) PMID:23458150
- fgf3: (Segmentation:14-19 somites, RNA in situ) PMID:14651935; (Larval:Protruding-mouth, RNA in situ) PMID:25478689; 14 more
- atf5b: (Pharyngula:Prim-5, RNA in situ) PMID:32663618
- znf76: (Pharyngula:Prim-5, RNA in situ) PMID:30834156
- lin28b: (Hatching:Long-pec, RNA in situ) PMID:30196135
- prmt7: (Pharyngula:Prim-5, RNA in situ) PMID:26186943
- cenpw: (Pharyngula:Prim-5, RNA in situ) PMID:21838932; (Hatching:Long-pec, RNA in situ) PMID:21838932
- myca: (Hatching:Long-pec, RNA in situ) PMID:20553708; (Pharyngula:Prim-5, RNA in situ) PMID:20553708
- fosl2: (Pharyngula:Prim-5, RNA in situ) PMID:36077499; (Hatching:Long-pec, RNA in situ) PMID:36077499
- rasl11b: (Pharyngula:Prim-5, RNA in situ) PMID:18197245
- zfhx3b: (Segmentation:26+ somites, RNA in situ); (Pharyngula:High-pec, RNA in situ); 5 more
- hif1an: (Pharyngula:Prim-5, RNA in situ) PMID:25347788; (Pharyngula:Prim-25, RNA in situ) PMID:25347788
- fgfr1b: (Pharyngula:Prim-5, RNA in situ) PMID:19733072; (Segmentation:20-25 somites, RNA in situ) PMID:19733072
- eef2b: (Pharyngula:Prim-25, RNA in situ) PMID:16525935; (Larval:Protruding-mouth, RNA in situ) PMID:16525935
- lrig1: (Segmentation:14-19 somites, RNA in situ)
- sema6bb: (Pharyngula:Prim-5, RNA in situ) PMID:22330030
- yars1: (Larval:Protruding-mouth, RNA in situ) PMID:34872004; (Hatching:Long-pec, RNA in situ) PMID:34872004; 1 more
- ism1: (Hatching:Long-pec, RNA in situ) PMID:19874420; (Pharyngula:Prim-5, RNA in situ) PMID:33367974; 4 more
- celsr2: (Segmentation:26+ somites, RNA in situ) PMID:35213071; (Pharyngula:Prim-5, RNA in situ) PMID:35213071; 1 more
- her11: (Segmentation:20-25 somites, RNA in situ) PMID:15590746; (Segmentation:14-19 somites, RNA in situ) PMID:15590746
- hes1: (Segmentation:26+ somites, RNA in situ) PMID:16784739; (Adult, RNA in situ) PMID:21452233
- vegfc: (Pharyngula:Prim-5, RNA in situ) PMID:16617120
- kiaa0319: (Pharyngula:Prim-15, RNA in situ) PMID:30950042
- mag: (Larval:Day 5, RNA in situ)
- neo1a: (Segmentation:14-19 somites, RNA in situ) PMID:12351191; (Pharyngula:Prim-25, RNA in situ) PMID:12351191
- dre-mir-462: (Pharyngula:Prim-5, RNA in situ) PMID:26265472
- dnm2a: (Segmentation:14-19 somites, RNA in situ) PMID:26842864; (Pharyngula:Prim-5, RNA in situ) PMID:26842864
- nr2f6b: (Segmentation:14-19 somites, RNA in situ)
- dre-mir-731: (Pharyngula:Prim-5, RNA in situ) PMID:26265472; (Hatching:Long-pec, RNA in situ) PMID:26265472
- tac1 (tachykinin precursor 1): (Pharyngula:Prim-5, RNA in situ) PMID:23528978
- sh2b3: (Larval:Days 7-13, RNA in situ) PMID:40915553
- kif5aa: (Pharyngula:Prim-5, RNA in situ) PMID:23684767
- aurka: (Hatching:Long-pec, RNA in situ) PMID:20625580
- mbnl2: (Pharyngula:Prim-5, RNA in situ)
- abat: (Larval:Protruding-mouth, RNA in situ) PMID:33800130
- sipa1l2a: (Pharyngula:Prim-15, RNA in situ); (Pharyngula:Prim-25, RNA in situ)
- lama5: (Pharyngula:Prim-5, RNA in situ); (Pharyngula:Prim-15, RNA in situ); 5 more
- ap1g2: (Pharyngula:Prim-5, RNA in situ) PMID:28372831
- zbtb4: (Hatching:Long-pec, RNA in situ) PMID:20978132
- serpine2: (Pharyngula:High-pec, RNA in situ); (Hatching:Long-pec, RNA in situ)
- lrrtm4l2: (Pharyngula:Prim-15, RNA in situ); (Pharyngula:Prim-25, RNA in situ); 3 more
- ndrg3b: (Larval:Day 5, RNA in situ)
- scn8aa: (Hatching:Long-pec, RNA in situ) PMID:11410161
- heatr1: (Pharyngula:Prim-15, RNA in situ) PMID:16531401; (Segmentation:14-19 somites, RNA in situ) PMID:16531401; 1 more
- chd7: (Larval:Day 4, RNA in situ) PMID:27418670
- meis2b: (Segmentation:20-25 somites, RNA in situ); (Pharyngula:Prim-25, RNA in situ); 3 more
- aimp2: (Hatching:Long-pec, RNA in situ) PMID:34872004
- acvr2ba: (Hatching:Long-pec, RNA in situ) PMID:15977175; (Pharyngula:Prim-5, RNA in situ) PMID:15977175
- im:7153128: (Segmentation:14-19 somites, RNA in situ)
- bhlhe23: (Larval:Day 5, RNA in situ)
- pax2b: (Segmentation:20-25 somites, RNA in situ) PMID:9671580; (Pharyngula:Prim-5, RNA in situ) PMID:9671580; 2 more
- vdrb: (Segmentation:14-19 somites, RNA in situ)
- rpl10: (Hatching:Long-pec, RNA in situ) PMID:25316788
- xrcc6: (Pharyngula:Prim-5, RNA in situ) PMID:17630212
- s100t (S100 calcium binding protein T): (Hatching:Long-pec, RNA-seq) PMID:41650465
- fgf8b: (Pharyngula:Prim-15, RNA in situ); (Segmentation:14-19 somites, RNA in situ) PMID:19562753; 11 more
- kctd10: (Hatching:Long-pec, RNA in situ) PMID:24705121; (Pharyngula:Prim-25, RNA in situ) PMID:24705121; 1 more
- st3gal8: (Pharyngula:Prim-5, RNA in situ) PMID:25534026
- dusp6: (Pharyngula:Prim-15, RNA in situ) PMID:18454145; (Segmentation:14-19 somites, RNA in situ) PMID:16474387; 3 more
- ier2a: (Pharyngula:Prim-25, RNA in situ) PMID:19164561
- pax2a: (Hatching:Long-pec, RNA in situ) PMID:15895365; (Hatching:Long-pec, RNA in situ) PMID:17374715; 151 more
- pafah1b1b: (Larval:Protruding-mouth, RNA in situ) PMID:19822223; (Pharyngula:Prim-5, RNA in situ) PMID:19822223
- nova2 (NOVA alternative splicing regulator 2): (Pharyngula:Prim-5, RNA in situ)
- plce1 (phospholipase C, epsilon 1): (Pharyngula:Prim-5, RNA in situ) PMID:19332147
- her5: (Pharyngula:High-pec, RNA in situ); (Pharyngula:Prim-15, RNA in situ); 19 more
- bicc1a: (Segmentation:14-19 somites, RNA in situ) PMID:20412683
- neurog1 (neurogenin 1): (Hatching:Long-pec, RNA in situ) PMID:26476142; (Hatching:Long-pec, RNA in situ) PMID:24123392; 5 more
- calb2a: (Pharyngula:Prim-5, RNA in situ) PMID:28396290; (Hatching:Long-pec, RNA in situ) PMID:28396290
- endouc: (Larval:Day 4, RNA in situ) PMID:28610924; (Hatching:Long-pec, RNA in situ) PMID:28610924; 3 more
- alpl: (Hatching:Long-pec, RNA in situ) PMID:32770041; (Segmentation:26+ somites, RNA in situ) PMID:32770041; 1 more
- atg5: (Pharyngula:Prim-5, RNA in situ) PMID:22082871; (Pharyngula:Prim-15, RNA in situ) PMID:22082871
- id:ibd5025: (Pharyngula:Prim-5, RNA in situ)
- foxj1a: (Segmentation:14-19 somites, RNA in situ) PMID:18956329; (Pharyngula:Prim-5, RNA in situ) PMID:18956329; 1 more
- lhx2b: (Pharyngula:Prim-15, RNA in situ) PMID:16436624; (Pharyngula:Prim-15, RNA in situ) PMID:16226737; 1 more
- fgfrl1a: (Segmentation:14-19 somites, RNA in situ); (Segmentation:20-25 somites, RNA in situ); 7 more
- kif5c: (Pharyngula:Prim-5, RNA in situ) PMID:23684767
- mdkb (midkine b): (Pharyngula:Prim-15, RNA in situ); (Pharyngula:Prim-5, RNA in situ); 4 more
- wnt10b: (Segmentation:14-19 somites, RNA in situ) PMID:15944182; (Pharyngula:Prim-5, RNA in situ) PMID:26713625; 2 more
- otx2b: (Pharyngula:Prim-5, RNA in situ) PMID:27050765; (Pharyngula:Prim-5, RNA in situ) PMID:36341978; 2 more
- poc5: (Hatching:Long-pec, RNA in situ) PMID:25642776; (Larval:Protruding-mouth, RNA in situ) PMID:25642776
- tacr1a: (Pharyngula:Prim-5, RNA in situ) PMID:23256992
- sipa1l2b: (Segmentation:26+ somites, RNA in situ); (Pharyngula:Prim-5, RNA in situ); 1 more
- chpfa: (Pharyngula:Prim-25, RNA in situ) PMID:23703795
- wnt1: (Pharyngula:Prim-5, RNA in situ) PMID:26713625; (Pharyngula:Prim-5, RNA in situ) PMID:7946344; 51 more

Further genes annotated to more specific terms (1):
wnt5b
